reelin complex
Gallus gallus, Gene Ontology annotations

An extracellular complex that binds lipoprotein receptors VLDLR and APOER2, cadherin-related neuronal receptors (CNRs) or alpha3beta1 integrin and induces various downstream, reelin-dependent, phosphorylation cascades. It ultimately affects polarization, differentiation, neuronal migration and layer formation in the embryonic brain and neuron growth, maturation, and synaptic activity in the postnatal and adult brain.

Identifier: GO:0110157
Parent terms: is a extracellular protein-containing complex
Aspect: cellular component
Evidence codes: IEA electronic annotation

Genes annotated directly (1):
- RELN (reelin): part of, IEA
